Organism: Xenopus laevis
Source: Alliance of Genome Resources disease annotations
Evidence codes: IEA electronic annotation

Associated genes (4):
- des.2.L (desmin, gene 2 L homeolog): implicated via orthology, IEA based on DES (Hsa)
- des.2.S (desmin, gene 2 S homeolog): implicated via orthology, IEA based on DES (Hsa)
- des.L (desmin, gene 1 L homeolog): implicated via orthology, IEA based on DES (Hsa)
- des.S (desmin, gene 1 S homeolog): implicated via orthology, IEA based on DES (Hsa)

Disease: neurogenic scapuloperoneal syndrome Kaeser type
A myopathy characterized by adult onset of foot dorsiflexor weakness, peroneal muscle weakness, scapuloperoneal weakness, and shoulder girdle muscle atrophy that has material basis in heterozygous mutation in DES on chromosome 2q35.
Identifier: DOID:0111551
Synonyms: Kaeser syndrome; scapuloperoneal syndrome, neurogenic type, of Kaeser; scapuloperoneal syndrome type Kaeser; SCPNK; Stark-Kaeser syndrome
Parent terms: is a autosomal dominant disease; is a spinal muscular atrophy; is a myopathy; is a Nervous System Heredodegenerative Disorders
